Hip dysplasia, Beukes type
Homo sapiens, Orphanet rare diseases and associated genes

A primary bone dysplasia, characterized by premature degenerative arthropathy of the hip. The disease presents with hip joint discomfort/pain and gait disturbances that usually develop in childhood and that progress to severe functional disability and limited mobility by early adulthood. Involvement of the vertebral bodies and other joints is minimal, height is not significantly reduced, and general health is unimpaired. Radiographically, the femoral heads are flattened and irregular and degenerative osteoarthritis develops in the hip joints, as evidenced by the presence of periarticular cysts, sclerosis, and joint space narrowing.

Identifier: ORPHA:2114
Parent terms: is a Spondyloepiphyseal dysplasia and spondyloepimetaphyseal dysplasia

Associated genes (1):
- UFSP2 (UFM1 specific peptidase 2): disease-causing germline mutation(s)
